CTCF C2C12 MM9
Mus musculus (genes given as human orthologs), ChEA3, ENCODE ChIP-seq library

Content: genes bound by the factor in one ENCODE ChIP-seq experiment

Putative targets (1768):
AAAS, AARS2, ABCA2, ABCA3, ABCB4, ABCC1, ABCD4, ABHD14B, ABHD15, ABHD16A, ABLIM2, ABLIM3, ABTB1, ACAD10, ACBD3, ACCS, ACER2, ACKR3, ACOT11, ACOT2, ACSS2, ACVR2B, ADAM17, ADAM19, ADAMTS17,
ADAMTS2, ADAMTS7, ADAMTSL4, ADAMTSL5, ADAP1, ADCK2, ADCK5, ADCY7, ADD2, ADGRA2, ADGRB2, ADGRL3, ADORA2A, ADPGK, ADPRHL1, ADPRS, ADRA1B, ADRA2A, ADRM1, ADSL, AFAP1L2, AFDN, AFF4, AGAP1, AGFG1,
AGPAT2, AHCYL1, AHI1, AHRR, AIF1L, AIG1, AIP, AIRE, AK3, AKIRIN1, ALCAM, ALDH5A1, ALDH7A1, ALG5, ALKBH2, ALKBH7, ALPL, AMACR, AMDHD1, AMFR, AMIGO2, AMIGO3, AMOTL2, ANAPC2, ANKIB1,
ANKLE2, ANKRD13D, ANKRD17, ANKRD39, ANKRD44, ANKRD46, ANKRD52, ANKRD6, ANKRD9, ANO10, ANP32B, ANTXR1, ANXA5, AP1AR, AP1M1, AP4E1, AP5B1, APBB2, APC, APEH, API5, APP, APPL1, APPL2, AQR,
AREG, ARFGEF2, ARHGAP26, ARHGAP39, ARHGDIA, ARHGEF28, ARID1B, ARL10, ARL15, ARL2, ARL8B, ARMC5, ARPC3, ARV1, ARVCF, ASAP3, ASB6, ASCC3, ASF1A, ASNS, ASPH, ASS1, ATAD2B, ATF3, ATF5,
ATG16L1, ATG16L2, ATL1, ATMIN, ATP2A2, ATP2B1, ATP5MC2, ATP6V0D1, ATP6V1G2, ATP7A, ATRN, ATXN1L, ATXN2L, ATXN3, ATXN7L1, ATXN7L2, AVL9, AXIN1, AXIN2, AZI2, B3GALNT1, B3GNT2, B4GALNT1, B4GALT2, B4GALT4,
B4GALT6, BABAM2, BACE1, BACE2, BAG2, BAG5, BAK1, BAMBI, BANF1, BASP1, BATF3, BAZ2A, BBIP1, BBS10, BCDIN3D, BCL2, BCL2L1, BCL2L11, BCL2L13, BCL7B, BCL7C, BCL9, BDH2, BECN1, BEND6,
BHLHE40, BICDL2, BIVM, BLOC1S1, BNC2, BOD1L1, BOLA2, BOLA3, BRAP, BRD1, BRD7, BRK1, BSCL2, BTBD6, BTC, C1QBP, C1QL3, C1RL, CAB39, CABLES2, CACNB2, CAD, CALB2, CALHM5, CALM1,
CALM3, CALY, CAMK1D, CAMK2D, CAMK2G, CAMK2N1, CAMSAP2, CAPN1, CAPN2, CAPN5, CAPN7, CAPZA1, CARF, CARM1, CASD1, CASK, CATSPER2, CBL, CBX2, CCBE1, CCDC117, CCDC122, CCDC138, CCDC6, CCDC88A,
CCDC88C, CCDC90B, CCNE2, CCNJL, CCNO, CCNY, CCPG1, CCSER1, CCT7, CD55, CDC25A, CDC42EP1, CDC42EP3, CDC73, CDIPT, CDK14, CDK5R1, CDK5RAP1, CDK5RAP3, CDK6, CDKL2, CDR2L, CDS2, CEBPA, CEBPB,
CELF1, CELF5, CEMIP2, CENATAC, CENPB, CENPI, CENPS, CEP120, CEP170B, CERK, CERS1, CFAP43, CGREF1, CGRRF1, CHD1, CHD1L, CHD7, CHD9, CHEK2, CHMP1A, CHMP6, CIAO3, CISD2, CITED2, CIZ1,
CLCC1, CLDN1, CLEC2D, CLIP2, CLPB, CLSTN1, CLU, CLYBL, CMTM6, CNEP1R1, CNIH1, CNN3, CNNM3, CNOT10, CNOT6, CNR1, CNTNAP1, COA8, COBLL1, COG2, COIL, COL12A1, COL27A1, COL6A2, COMMD1,
COMT, COMTD1, COPG1, CORO1C, CORO2B, COX14, COX15, CPE, CPNE2, CPNE3, CPNE4, CPSF1, CPZ, CRBN, CREB1, CREBBP, CREG2, CRIP2, CRK, CRLF1, CRLF3, CRLS1, CROCC, CRY2, CRYZ,
CSGALNACT1, CSGALNACT2, CSNK2A2, CSRNP2, CTBP1, CTCF, CTNNAL1, CTNNB1, CTSA, CTU2, CUEDC1, CUL4A, CUL5, CUTC, CUX1, CXXC1, CYB561D1, CYB5R3, CYSTM1, DAGLA, DAPK2, DAZAP1, DAZAP2, DBNDD1, DCAF10,
DCAF5, DCAF6, DCLK1, DCP1B, DCTN1, DCXR, DDB1, DDN, DDT, DDX18, DDX20, DDX24, DDX41, DDX46, DDX47, DDX55, DDX6, DEF6, DEF8, DENND10, DENND1B, DENND4C, DENND6B, DENR, DEPDC1B,
DET1, DEXI, DGAT1, DGCR6, DGKH, DGKZ, DHCR24, DHFR, DHRS13, DHRS4, DHRS7, DHX16, DHX34, DHX8, DIP2A, DIP2B, DIP2C, DIRAS2, DISP2, DMAC2L, DNAJB14, DNAJC11, DNAJC14, DNAJC15, DNAJC22,
DNAJC27, DNLZ, DNM1, DNMBP, DNMT3A, DNMT3B, DOCK1, DOCK5, DOCK8, DOCK9, DOLK, DONSON, DOP1A, DPH3, DPH7, DPP8, DPY19L4, DPYSL3, DRC2, DSTYK, DTD1, DTNB, DTWD2, DTX4, DUS3L,
DUSP12, DUSP2, DUSP22, DUSP28, DUSP3, DUSP5, DUSP7, DUT, DVL3, DYNC1LI2, DYRK3, EAPP, EARS2, EBF4, ECD, ECT2L, EDAR, EDNRA, EEF1AKMT2, EEF2K, EEIG2, EFCAB14, EFEMP2, EGLN1, EHD1,
EHD2, EHD3, EHMT1, EID2B, EIF2B4, EIF2S1, EIF3G, EIF4A2, EIF4ENIF1, EIF5A, EIF5B, ELAC1, ELAC2, ELF4, ELOVL1, ELOVL7, EML3, ENC1, ENDOD1, ENDOV, ENOX1, ENTPD6, ENTREP1, EOGT, EP400,
EPDR1, EPHB1, EPM2A, EPN2, EPS8, ERC1, ERC2, ERCC4, ERCC6L2, EREG, ERFE, ERLIN2, ERMP1, ERO1A, ERO1B, ERRFI1, ESR1, ESS2, ESYT1, ESYT2, ETS2, EVC2, EXOC6, EXOG, EXOSC6,
EXOSC8, EXT1, EXT2, EXTL3, F3, FABP5, FADS1, FADS2, FAF1, FAF2, FAM117B, FAM124A, FAM133B, FAM156A, FAM162A, FAM171A1, FAM171A2, FAM171B, FAM181B, FAM187B, FAM199X, FAM20A, FAM20C, FAM220A, FAM222A,
FAM228B, FAM3A, FAM3C, FAM43A, FAM53B, FAM78A, FARP1, FARS2, FBLN7, FBXL5, FBXL7, FBXL9P, FBXO34, FBXO42, FBXO47, FBXO6, FBXO7, FCHO2, FDXACB1, FGD6, FGF18, FGF7, FGFR1, FHIP2A, FHIP2B,
FIBIN, FITM2, FKBP4, FKBP5, FLII, FLNB, FLOT2, FLRT3, FLVCR1, FMNL3, FNBP1, FNTB, FOXA3, FOXD2, FOXK1, FOXP4, FOXQ1, FOXRED2, FPGS, FRA10AC1, FRG1, FRMD6, FRS3, FST, FUCA1,
FUZ, FXN, FXR2, FYN, FYTTD1, GAA, GAB1, GALNT10, GALNT11, GALNT4, GARS1, GATA4, GATB, GBE1, GCC1, GCLC, GCLM, GCN1, GDA, GDF1, GDNF, GDPD1, GEMIN4, GET1, GFER,
GFM1, GFOD1, GGCT, GGT7, GIGYF1, GINS4, GJA4, GLCCI1, GLE1, GLI2, GLIPR1L1, GLIS3, GLTP, GLUD1, GMDS, GNA14, GNAI1, GNAZ, GNG10, GNPNAT1, GORASP2, GOSR1, GOT2, GPCPD1, GPR153,
GPR156, GPR176, GPR37L1, GPRC5B, GRAMD1B, GRAMD2B, GRIK2, GRK5, GRSF1, GSTM1, GTF2H2, GUF1, GULP1, GXYLT2, GYS1, GZF1, HACD2, HASPIN, HBEGF, HCN1, HCN3, HDAC10, HDAC2, HDDC3, HEBP2,
HECTD1, HECTD2, HECTD3, HEG1, HERPUD2, HHEX, HHIP, HIF1A, HIF1AN, HINT1, HIP1R, HIPK3, HIVEP2, HJURP, HLX, HM13, HNRNPDL, HNRNPK, HNRNPL, HNRNPU, HNRNPUL1, HOMER3, HOOK2, HOXC10, HP1BP3,
HPS1, HS1BP3, HS2ST1, HS3ST1, HS6ST1, HSD17B8, HSD3B7, HTR7, HYOU1, IBA57, IBTK, IDH2, IDH3G, IDUA, IER3IP1, IER5L, IFIH1, IFIT2, IFT38, IFT46, IGDCC4, IGF2BP2, IGFBP7, IGSF11, IGSF9,
IKBKG, IKZF1, IL20RA, IL6, IL6ST, ILDR2, IMP3, IMP4, ING5, INKA1, INPP5E, INTS1, INTS14, IPO7, IPO9, IQGAP2, IQSEC1, IRAK1, IRAK2, IRF2BP1, IRF4, IRF9, IRX2, ISCU, ISLR2,
ISY1, ITGA10, ITGA4, ITGA8, ITGA9, ITGB3, ITPA, ITPR2, ITPR3, JAG2, JAK1, JAK2, JMJD1C, JRK, KANSL1L, KAT2B, KATNBL1, KCNH1, KCNJ11, KCNJ4, KCNK13, KCTD18, KCTD19, KCTD6, KCTD7,
KDELR1, KDELR2, KDM1A, KDM3B, KDM7A, KHDRBS3, KIDINS220, KIF1B, KIF23, KIF26A, KIFAP3, KIRREL1, KLF16, KLHL11, KLHL2, KLHL24, KLHL27, KRAS, KRTCAP2, KSR1, KXD1, KYAT3, L2HGDH, LACC1, LAMA1,
LAMC3, LAPTM4B, LATS1, LBR, LDLRAD3, LDLRAD4, LEMD2, LEPROTL1, LETMD1, LGALS3BP, LHFPL7, LIG4, LIMD2, LIMK2, LIX1, LMAN2L, LMBRD1, LMTK2, LPAR1, LPAR3, LPGAT1, LPIN2, LRCH1, LRFN4, LRP10,
LRP11, LRP4, LRRC36, LRRC58, LRRC59, LRRC7, LRRC8A, LRRC8B, LRRC8C, LRRC8D, LRRK1, LRRTM3, LRWD1, LSM11, LSM4, LXN, LYPD6, LYRM4, LYRM9, MACROD1, MAN1C1, MAN2A2, MAN2B2, MAP2K1, MAP2K3,
MAP2K7, MAP3K12, MAP3K2, MAP3K5, MAP3K8, MAP4, MAP4K2, MAP4K5, MAP6D1, MAP7, MAPK14, MAPK1IP1L, MAPK3, MAPK6, MAPK8, MAPK9, MAPKBP1, MAPT, MARCHF5, MARCHF8, MARK4, MARVELD3, MAST1, MAST4, MASTL,
MATR3, MBD1, MBD4, MBNL3, MC1R, MC3R, MC5R, MCFD2, MCTP1, MDM2, MDP1, MEAF6, MED14, MED15, MED23, MED4, MEGF10, MEI4, MELTF, METTL25, METTL5, METTL8, MEX3D, MGAT5B, MIDN,
MIEN1, MIPEP, MIR1199, MIR145, MIR187, MIR3065, MIR338, MIR449C, MIR718, MIR762, MIX23, MMAA, MMP15, MND1, MOB3B, MOGS, MPC2, MPND, MREG, MRM1, MRPL17, MRPL23, MRPL33, MRPL34, MRPL38,
MRPL39, MRPS16, MRPS18B, MRPS2, MRPS26, MRPS33, MSANTD1, MSH3, MSL3, MTDH, MTFP1, MTHFD1L, MTHFD2L, MTMR1, MTMR10, MTMR12, MTMR6, MTNR1A, MTUS2, MTX3, MUS81, MXRA7, MYCBP2, MYCL, MYLIP,
MYNN, MYO10, MYO19, MYO1B, MYO1D, MYO1H, MYO5A, MYRF, NAA16, NAA20, NAA60, NABP2, NAE1, NAGA, NAP1L4, NAPRT, NARF, NAV1, NBEA, NBN, NCBP2, NCEH1, NCK1, NCK2, NCKIPSD,
NCOA1, NCOA5, NCS1, NDFIP1, NDRG3, NDUFA6, NDUFAB1, NDUFAF4, NDUFAF6, NDUFB10, NDUFB7, NDUFC1, NDUFS2, NECAB2, NECAP1, NECAP2, NECTIN2, NEDD4L, NEK3, NELFE, NEMP2, NEU1, NFATC1, NFKBIA, NFS1,
NHLRC1, NIFK, NIPSNAP2, NKAIN1, NKAIN2, NKD2, NKIRAS2, NLE1, NME1, NME6, NMT2, NNT, NOB1, NOC3L, NOL11, NOL4, NOL7, NOL9, NOMO1, NOP10, NOTUM, NOX4, NOXO1, NPC1, NPEPL1,
NPNT, NPPC, NPR3, NQO2, NR1I4, NR2C1, NR4A1, NR6A1, NRARP, NRF1, NRM, NRP2, NRXN1, NSFL1C, NSG2, NSMCE3, NSMCE4A, NSUN6, NT5C, NT5M, NTN5, NUDT17, NUDT6, NUP188, NUP210,
NUP62, NUPR2, NUS1, NXPE3, NXPH3, OAT, OCRL, ODAD4, OGFOD2, OMA1, OSBP2, OSBPL3, OSBPL6, OSBPL7, OSBPL8, OTOS, OTUD1, OTUD3, OXCT1, OXNAD1, OXR1, P3H1, P4HA1, P4HA3, P4HB,
PACSIN2, PAFAH1B3, PAFAH2, PAIP2, PAIP2B, PALM, PALM2AKAP2, PALS2, PANK2, PARD3, PARL, PARM1, PATJ, PAXBP1, PBX3, PCBD2, PCBP3, PCDHAC1, PCDHB6, PCDHGC3, PCED1A, PCED1B, PCID2, PCNT, PCNX1,
PCP4, PCSK7, PCYOX1L, PCYT1A, PDE5A, PDGFD, PDIA3, PDRG1, PDS5A, PDS5B, PDZD9, PEAR1, PEG10, PEG13, PEG3, PER1, PER2, PEX1, PEX7, PFKL, PFN4, PGAM5, PGGHG, PGRMC2, PHC2,
PHKG1, PHLDA1, PHLDA3, PHLDB2, PHLPP2, PHTF2, PHYH, PIDD1, PIEZO1, PIGC, PIGO, PIGQ, PIGW, PIH1D1, PIK3CB, PIK3IP1, PIK3R5, PIM1, PINK1, PIP4K2A, PIP4K2C, PIP5K1C, PIR, PISD, PITHD1,
PKIG, PKNOX2, PLCB1, PLCB3, PLD2, PLEK2, PLEKHA2, PLEKHA5, PLEKHA8, PLEKHG2, PLEKHH1, PLK2, PLPP5, PLPP6, PLXNA1, PLXNA2, PLXND1, PMPCB, PNISR, PNPLA3, POFUT1, POFUT2, POGLUT3, POLD1, POLG,
POLM, POLR1F, POLR2C, POLR2H, POLR2J, POLR3A, POLR3E, POLR3G, POMP, POPDC1, POU2F1, PPA2, PPARA, PPARD, PPARG, PPARGC1B, PPFIA1, PPFIA3, PPIF, PPM1F, PPM1G, PPME1, PPP1CA, PPP1R7, PPP2CB,
PPP2R5B, PPP3CA, PPP3CC, PRDM1, PRDX1, PREP, PREX1, PRICKLE1, PRKAA1, PRKAB1, PRKAG1, PRKAG3, PRKCE, PRKG2, PRMT3, PRPF18, PRR13, PRR14, PRRC2C, PRRG4, PRSS38, PRSS41, PRSS57, PRTG, PRXL2C,
PSIP1, PSMC4, PSMC5, PSMC6, PSMD11, PSMD6, PSMD8, PSTK, PTGES3L, PTHLH, PTK2, PTPN13, PTPN7, PTPN9, PTPRE, PTPRJ, PTPRM, PTPRU, PTPRVP, PTS, PUM1, PUS7, PXN, PXYLP1, PYGO2,
R3HCC1, R3HCC1L, RAB11A, RAB12, RAB29, RAB2B, RAB32, RAB3IL1, RAB3IP, RAB43, RAB6B, RABAC1, RABEP1, RABGGTA, RAD51D, RAD54L2, RADIL, RAI1, RAI14, RALGAPA1, RALGAPB, RAN, RANBP2, RANBP9, RAP1B,
RAPGEF1, RAPSN, RARS1, RASA4, RASAL1, RASGEF1B, RB1CC1, RBL1, RBM17, RBM43, RBM45, RBM48, RBPJL, RCAN3, RCBTB1, RCC1, RCC2, RDH10, RDH14, RELL1, RELT, REPIN1, RETREG1, RETREG2, RFC2,
RFC3, RFC4, RFFL, RFLNB, RFX7, RGCC, RGS9, RHBDL3, RHOD, RHOT1, RHOU, RHOV, RICTOR, RIF1, RILP, RIN3, RINT1, RIPOR1, RMDN1, RMI1, RNASEL, RND3, RNF103, RNF115, RNF122,
RNF14, RNF141, RNF150, RNF166, RNF185, RNF187, RNF215, RNF216, RNFT1, RNPEPL1, RO60, ROCK2, ROGDI, ROMO1, ROR1, RPE, RPGR, RPIA, RPL10A, RPL11, RPL14, RPL22, RPL26, RPL27, RPL36,
RPL36A, RPL38, RPL5, RPLP0, RPN2, RPP14, RPS15, RPS17, RPS20, RPS3A, RPS6, RPS6KA5, RPUSD2, RRAGA, RRP1, RRS1, RSAD1, RSF1, RSPO2, RTCA, RTN4, RUFY2, RUFY4, RUNDC1, RUNX1T1,
RUNX2, RUSC2, RWDD3, S100A1, S100A13, S100A6, S1PR1, SAAL1, SAP25, SAP30L, SARS2, SAT1, SAV1, SBK2, SCAF11, SCAF8, SCAP, SCAPER, SCARA5, SCARB2, SCMH1, SCN3A, SCN5A, SCO2, SCPEP1,
SCRIB, SCRN1, SCRN2, SCRT1, SCX, SDAD1, SDC2, SDC4, SEC24B, SEC61A1, SECISBP2, SELENOM, SEMA3C, SEMA3F, SEMA3G, SEMA4B, SEMA7A, SENP5, SERINC3, SERPINB9, SF3A3, SF3B2, SFXN3, SGCE, SGMS1,
SH3BP1, SH3BP2, SH3BP4, SH3BP5, SH3GL1, SH3GLB1, SH3GLB2, SH3PXD2A, SH3RF1, SHB, SHCBP1, SHISA5, SHLD2, SHROOM1, SIK2, SIRT1, SIX1, SKIC2, SKIC8, SKIL, SLAIN2, SLC13A5, SLC22A23, SLC25A11, SLC25A22,
SLC25A34, SLC25A37, SLC25A38, SLC25A45, SLC26A6, SLC27A4, SLC29A3, SLC2A1, SLC30A4, SLC30A5, SLC30A9, SLC35E4, SLC36A1, SLC39A13, SLC39A8, SLC46A3, SLC48A1, SLC50A1, SLC52A3, SLC61A1, SLC75A1, SLC9A1, SLCO3A1, SLX1B, SMAD3,
SMAD4, SMAD7, SMARCC1, SMARCC2, SMCHD1, SMIM1, SMIM12, SMIM15, SMIM8, SMPDL3B, SMYD2, SMYD3, SNAPC5, SNAPIN, SNCB, SNHG7, SNORA17A, SNORA44, SNORD83B, SNRPD1, SNRPE, SNX11, SNX16, SNX18, SNX24,
SNX33, SNX7, SNX9, SOAT1, SORCS2, SPAG1, SPART, SPATA1, SPATS2L, SPNS1, SPNS2, SPOCK1, SPRED1, SPSB4, SRD5A3, SRF, SRP9, SRXN1, SSBP1, SSBP4, SSNA1, SSR4, ST3GAL1, ST6GAL1, ST7L,
STAT1, STEAP1, STIP1, STK38L, STK4, STK40, STOML1, STOML2, STOX1, STT3B, STX2, SUCLG2, SUFU, SULF2, SUMO3, SWAP70, SYN1, SYN3, SYNE2, SYNGR1, SYNJ2, SYNM, SYNRG, SYS1, SYT12,
SYT13, SYT7, TAB1, TAB2, TADA2B, TAF10, TAF11, TAF15, TAF1C, TAFA2, TAL2, TAMM41, TANC2, TANGO6, TAP2, TBC1D1, TBC1D4, TBC1D9B, TBL1X, TBX18, TBX3, TCAM1P, TCF25, TCHP, TCTN3,
TEAD1, TEAD3, TEKT5, TESK1, TEX261, TFDP2, TFEB, TGM2, THAP12, THBD, THEM6, THOC1, THRA, THUMPD1, THUMPD2, TIGD2, TIMCC, TIMP2, TINF2, TIPARP, TJP2, TLE3, TLR2, TLR6, TMCO1,
TMED4, TMEFF2, TMEM106C, TMEM117, TMEM126A, TMEM132A, TMEM134, TMEM147, TMEM14A, TMEM150A, TMEM170A, TMEM179B, TMEM191C, TMEM200A, TMEM201, TMEM208, TMEM220, TMEM230, TMEM38A, TMEM44, TMEM65, TMEM67, TMEM82, TMOD4, TMX4,
TNFAIP3, TNFRSF11A, TNFRSF21, TNRC6C, TNS3, TOB1, TOMM22, TOMM40L, TOMM5, TONSL, TOR1AIP1, TOR2A, TPCN1, TPD52L1, TPH2, TPPP3, TPST2, TRAF4, TRAF5, TRAF6, TRAM1, TRAPPC3, TRAPPC5, TREX1, TRIM23,
TRIM24, TRIM41, TRIM69, TRIO, TRMU, TRPC4AP, TSEN54, TSFM, TSGA10, TSLIG3A, TSLIG3C, TSPAN18, TSPAN5, TSTD3P, TTC13, TTC14, TTC19, TTC33, TTC5, TTC7B, TTLL13, TTLL4, TTLL6, TTPAL, TTYH1,
TUBA1B, TUBB2A, TUBGCP4, TWF1, TWIST2, TWSG1, TXNRD2, TXNRD3, UAP1, UBALD1, UBE2E3, UBE2I, UBE2O, UBE2QL1, UBE2Z, UBE3D, UBFD1, UBL3, UBQLN4, UBR5, UBTD2, UBTF, UCHL3, UCHL5, UCKL1,
UFL1, UGGT2, UIMC1, ULK3, UNC45A, UNC5B, UPF3A, UQCC2, UQCC5, UQCRC1, USB1, USP2, USP20, USP25, USP28, USP42, USP9X, UTP25, UTP6, VAMP4, VAMP5, VAV3, VEZT, VKORC1, VPS16,
VPS18, VPS36, VPS37A, VPS37D, VPS4A, VSIG10, VTA1, VTI1A, WARS2, WDFY2, WDR12, WDR18, WDR41, WDR70, WDR89, WDR91, WDSUB1, WFS1, WIPF1, WIPF2, WIPI1, WNT1, WNT11, WRAP53, WWP1,
XPO4, XTBD1, XYLB, YAE1, YBX3, YDJC, YEATS2, YLPM1, YTHDC1, YTHDF2, YWHAG, YWHAH, ZBTB11, ZBTB14, ZBTB25, ZBTB33, ZBTB34, ZBTB39, ZC3H10, ZC3H12B, ZC3H14, ZC3H15, ZC3H3, ZC3H7A, ZCCHC4,
ZCWPW1, ZDHHC1, ZDHHC18, ZDHHC2, ZFC3H1, ZFP2, ZFP28, ZFP41, ZFP64, ZFP82, ZFP90, ZFR, ZFX, ZNF638, ZNRF2, ZSCAN29, ZSWIM7, ZZZ3
